Kinase: PRKAA2 (protein kinase AMP-activated catalytic subunit alpha 2)
Organism: Homo sapiens
Source: KEA3, mentha library
Content: binding partners from mentha

Interacting proteins (154):
ABI1, ABI2, AGL, AIMP2, AKAP8L, AMOT, AMOTL2, ANAPC11, APPBP2, ARRDC3, AVPI1, BAIAP2L1, BRCA1, CALCOCO1, CALCOCO2, CAMKK2, CCDC172, CCNB1IP1, CDC42EP1, CDR2, CDX4, CEP170B, CPSF7, CTAG2, CTBP2,
CTNNA3, DCLRE1C, DCTD, DFFA, DNAAF6, DNM2, DVL3, EMILIN1, EPM2A, EPN2, FLCN, FNDC3B, FNIP1, FOS, FSD2, G3BP1, GFPT1, GIGYF1, GLI1, GOLGA2, GOLGA6A, GRAP2, GYG1, GYS1, HMBOX1,
HOMEZ, HSCB, HSP90AA1, HSP90AB1, IKZF1, IKZF3, INSR, KANK2, KCTD1, KCTD9, KIAA1328, KIF16B, KIF24, KIFC3, KRT16, KRT31, KRTAP10-3, KRTAP10-9, L3MBTL3, LCN2, LHX3, LZTS2, MAP3K5, MAP3K6, MAST3,
MKRN3, MLF2, MORN3, MTUS2, MYCL, MYOZ1, NAB2, NECAB2, NIPSNAP1, NONO, NOTCH2NLA, NRAP, NRBF2, NUTM1, PARS2, PBXIP1, PIK3CG, PKM, PLEKHN1, PPARG, PPM1E, PPM1F, PRDM6, PRKAA1, PRKAA2,
PRKAB1, PRKAB2, PRKAG1, PRKAG2, PRKAG3, PRKAR1B, PRPH, PSMD11, RASAL3, RB1CC1, RBPMS, REL, RFX6, RPTOR, SAXO4, SCYL3, SERTAD3, SH3PXD2A, SKIC2, SLA2, SMC1A, SNW1, SOHLH1, SP4, SPRY1,
STAC2, STIM1, STIM2, STK11, TCF4, TFAP2A, TIFA, TLE5, TMOD1, TRIP13, TRIP6, TSC22D4, UBE2I, ULK1, ULK2, USH1C, USH1G, USHBP1, USP10, VPS28, VPS37B, VPS52, WWP1, WWP2, ZBTB8A,
ZMYND12, ZNF212, ZNF397, ZSCAN23
